Phenotype: absent Harderian gland
Species: Mus musculus
Database: Mouse Genome Informatics, Mammalian Phenotype annotations of single-gene genotypes
Description: absence of the sebaceous gland located behind the eyeball that excretes fluid that facilitates movement of the nictitating membrane
Identifier: MP:0008881
Parent terms: is a abnormal Harderian gland morphology

Genes whose perturbation gives this phenotype (4):
- Aldh1a3 (aldehyde dehydrogenase family 1, subfamily A3): Aldh1a3<tm1.1Pcn>/Aldh1a3<tm1.1Pcn> PMID:14623956
- Fgf10 (fibroblast growth factor 10): Fgf10<tm1Wss>/Fgf10<tm1Wss> PMID:10964474
- Otx1 (orthodenticle homeobox 1): Otx1<tm1Asim>/Otx1<tm1Asim> PMID:8841200; Otx1<tm3(OTX2)Asim>/Otx1<tm3(OTX2)Asim> PMID:10068635; Otx1<tm1Asim>/Otx1<tm1Asim> PMID:10068635; 1 more
- Rxra (retinoid X receptor alpha): Rxra<tm1.1Pcn>/Rxra<tm1.1Pcn> PMID:19255444
